Organism: Homo sapiens
Source: Probes & Drugs

Targets (8):
- ADRA2A (adrenoceptor alpha 2A): biochemical pActivity 8.9
- ADRA2B (adrenoceptor alpha 2B): biochemical pActivity 7.77
- ADRA1A (adrenoceptor alpha 1A): biochemical pActivity 9.6
- ADRA1B (adrenoceptor alpha 1B): biochemical pActivity 8.1
- SLC22A1 (solute carrier family 22 member 1): biochemical pActivity 9.2
- DRD2 (dopamine receptor D2): biochemical pActivity 6.63
- HTR7 (5-hydroxytryptamine receptor 7): biochemical pActivity 9.0
- ADRA2C (adrenoceptor alpha 2C): biochemical pActivity 8.95

Compound: WB 4101
